Organism: Macaca mulatta
Source: Gene Ontology annotations
Aspect: biological process
Evidence codes: IBA biological aspect of ancestor; IEA electronic annotation

Genes annotated directly (4):
- ALDH3A1: involved in, IEA; IBA
- ALDH3A2: involved in, IBA; IEA
- ALDH3B1: involved in, IEA; IBA
- ALDH3B2: involved in, IBA; IEA

Genes annotated directly: involved in, IEA (4):
ADH4 AKR7A2 ALDH9A1 LOC715623

Further genes annotated to more specific terms (46):
- ABCA4 (ATP binding cassette subfamily A member 4)
- ADH5 (alcohol dehydrogenase 5 (class III), chi polypeptide)
- AGXT (alanine--glyoxylate aminotransferase)
- AGXT2 (alanine--glyoxylate aminotransferase 2)
- AKR1A1 (aldo-keto reductase family 1 member A1)
- AKR1C1 (aldo-keto reductase family 1, member C1 (dihydrodiol dehydrogenase 1; 20-alpha (3-alpha)-hydroxysteroid dehydrogenase))
- ALDH1A1
- ALDH1A2
- ALDH1A3
- ALDH1B1
- ALPL (alkaline phosphatase, biomineralization associated)
- BCO1 (beta-carotene oxygenase 1)
- BCO2 (beta-carotene oxygenase 2)
- CACNA1H (calcium voltage-gated channel subunit alpha1 H)
- CYP11B1 (cytochrome P450 family 11 subfamily B member 1)
- CYP11B2 (cytochrome P450 family 11 subfamily B member 2)
- CYP1B1 (cytochrome P450 family 1 subfamily B member 1)
- DHRS4 (dehydrogenase/reductase 4)
- DHRS4L1 (dehydrogenase/reductase (SDR family) member 4 like 1)
- EDNRB (endothelin receptor type B)
- ESD (esterase D)
- GATD1 (glutamine amidotransferase class 1 domain containing 1)
- GRHPR (glyoxylate and hydroxypyruvate reductase)
- HAGH (hydroxyacylglutathione hydrolase)
- HAGHL (hydroxyacylglutathione hydrolase like)
- HYI (hydroxypyruvate isomerase (putative))
- KDM3A (lysine demethylase 3A)
- LOC711440 (aldo-keto reductase family 1 member C3)
- LOC722798
- PARK7 (Parkinsonism associated deglycase)
- PCK1 (phosphoenolpyruvate carboxykinase 1)
- PDXK (pyridoxal kinase)
- PNKD (PNKD metallo-beta-lactamase domain containing)
- PNPO (pyridoxamine 5'-phosphate oxidase)
- RDH10 (retinol dehydrogenase 10)
- RDH11 (retinol dehydrogenase 11)
- RDH12 (retinol dehydrogenase 12)
- RDH13 (retinol dehydrogenase 13)
- RPE (ribulose-5-phosphate-3-epimerase)
- RPE65 (retinoid isomerohydrolase RPE65)
- RPIA (ribose 5-phosphate isomerase A)
- SDR16C5 (short chain dehydrogenase/reductase family 16C member 5)
- SHPK (sedoheptulokinase)
- TALDO1 (transaldolase 1)
- TKT (transketolase)
- TPI1 (triosephosphate isomerase 1)

GO term: aldehyde metabolic process
The chemical reactions and pathways involving aldehydes, any organic compound with the formula R-CH=O, as carried out by individual cells.
Identifier: GO:0006081
Synonyms: aldehyde metabolism; alkanal metabolic process; alkanal metabolism
Parent terms: is a metabolic process
Child terms with annotated genes: methylglyoxal metabolic process (6); glyceraldehyde-3-phosphate metabolic process (7); aldosterone metabolic process (4); retinal metabolic process (16); pyridoxal 5'-phosphate metabolic process (3); aldehyde biosynthetic process (9); aldehyde catabolic process (15); formaldehyde metabolic process (4); hexadecanal metabolic process (1); glyoxylate metabolic process (4); glyoxal metabolic process (1)
